# Isolated autosomal dominant hypomagnesemia, Glaudemans type

Organism: Homo sapiens
Source: Orphanet rare diseases and associated genes

Isolated autosomal dominant hypomagnesemia, Glaudemans type (IADHG) is a form of familial primary hypomagnesemia (FPH), characterized by low serum magnesium (Mg) values but normal urinary Mg values. The typical clinical features are recurrent muscle cramps, episodes of tetany, tremor, and muscle weakness, especially in distal limbs. The disease is potentially fatal.

Associated genes (1):
- KCNA1 (potassium voltage-gated channel subfamily A member 1): disease-causing germline mutation(s), PMID:19307729

Identifier: ORPHA:199326
Parent terms: is a Disorder of magnesium transport; is a Genetic renal tubular disease; is a Rare renal tubular disease
